# decreased mature gamma-delta t cell number

Organism: Mus musculus (genes given as human orthologs)
Source: Harmonizome dataset MPO Gene-Phenotype Associations
Set type: phenotype
Association: gene-phenotype associations from phenotyping studies of knockout mice
Measurement: association by various assays depending on phenotype

reduced number of a mature T cell expressing an gamma-delta T cell receptor complex (Mammalian Phenotype Ontology, MP_0008354)

Genes (14):
- ABCB1 (ATP binding cassette subfamily B member 1)
- CCL25 (C-C motif chemokine ligand 25)
- CCR10 (C-C motif chemokine receptor 10)
- CCR9 (C-C motif chemokine receptor 9)
- CD247 (CD247 molecule)
- IKZF1 (IKAROS family zinc finger 1)
- IL15 (interleukin 15)
- IL15RA (interleukin 15 receptor subunit alpha)
- IL2RG (interleukin 2 receptor subunit gamma)
- IL7R (interleukin 7 receptor)
- LAT (linker for activation of T cells)
- LCK (LCK proto-oncogene, Src family tyrosine kinase)
- NCKAP1L (NCK associated protein 1 like)
- PTPRC (protein tyrosine phosphatase receptor type C)

Link: http://www.informatics.jax.org/searches/Phat.cgi?id=MP:0008354
